# Acute Intermittent Porphyria

Organism: Rattus norvegicus
Source: PathWhiz, Enrichment Map gene sets
Note: members projected from human orthologs

Genes (14):
Alad, Blvra, Cox15, Cpox, Fech, Flvcr2, Ftmt, Gusb, Hmbs, Hmox1, Ppox, Ugt2b34l1, Urod, Uros

Identifier: PW000174
